intermediate filament cytoskeleton
Caenorhabditis elegans, Gene Ontology annotations

Cytoskeletal structure made from intermediate filaments, typically organized in the cytosol as an extended system that stretches from the nuclear envelope to the plasma membrane. Some intermediate filaments run parallel to the cell surface, while others traverse the cytosol; together they form an internal framework that helps support the shape and resilience of the cell.

Identifier: GO:0045111
Parent terms: is a cytoskeleton
Child terms with annotated genes: intermediate filament (7)
Aspect: cellular component
Evidence codes: IDA direct assay

Genes annotated directly (1):
- hil-1 (Histone H1.X): located in, IDA PMID:12082149

Further genes annotated to more specific terms (7):
- ifa-1 (Intermediate filament protein A;Intermediate filament protein ifa-1)
- bbln-1 (Bublin coiled-coil protein)
- ifa-4 (Intermediate filament protein ifa-4)
- mua-3 (Transmembrane cell adhesion receptor mua-3)
- vab-10 (Calponin-homology (CH) domain-containing protein;GAR domain-containing protein;Microtubule-actin cross-linking factor 1;Nesprin-1;Spectrin beta chain)
- vab-19 (ANK_REP_REGION domain-containing protein)
- lmn-1 (Lamin-1)
